Transcription factor: SP8 (Sp8 transcription factor)
Species: Homo sapiens
Database: ChEA3 tissue library, ovary
Content: genes co-expressed with the factor in samples of this tissue

Co-expressed genes (300):
SLC13A2, TFCP2L1, CLDN8, REG1A, CEBPG, RGS9BP, PDE4D, PDE3A, RHPN2, RP11-790J24.2, PROM2, RARRES1, ANKRD27, LSM14A, RP11-731C17.1, MAN1A2P1, CPA2, ERMAP, CLCA1, STXBP5, VAV3, ISX, CAST, KIR2DS1, CCL26,
GPI, KIR2DL5A, DSC3, ZNF137P, VN1R48P, LMO1, CRKL, MRPL35P1, PROM1, ZNF845, SPINK1, USP44, BIRC8, CCPG1, VPS13D, HIGD1AP11, AC016717.1, APOL5, DEFA9P, A4GNT, RNF182, KIR2DL5B, SLURP1, TJP3, MYO18B,
GAS2L1P1, MTND4P9, PI4KA, SERTM1, ZNF600, KRT5, SNAP29, TNFRSF11B, NUDT4, ZNF160, DEFA8P, PPARGC1A, PABPC1, IL4, TFF1, FAM107B, PRSS2, ZNF808, OSBPL1A, S100P, RPS6KA3, RETREG1, LRATD1, ZNF415, TFF2,
CH17-223I5.1, NFIB, DPPA3, TREHP1, RP11-443P15.2, SLC25A36, OLIG3, MAGEA2, SAV1, SERPIND1, USP43, TCN1, ZNF30, MND1, NPIPA3, EPB41, RP5-1155K23.4, AC013286.1, BORA, TCEA1P3, PIERCE2, METTL4, WDHD1, SMC3, VN1R6P,
PTPN12, RBBP8, KITLG, RUMY4, ERICH2, GPATCH1, ZBTB38, PDE4B, NUF2, SRXN1, KLK1, SVOPL, KIF2A, RUMY2, TTC39C, CDH12, PI4KAP2, YWHAZ, ERBIN, MUC16, F8A1, DSG2, ALDH1A1, PRDM2, TPR,
PROSER1, URAD, TRAV39, ZNF74, PDCD5, SIAH1, RP11-564D11.3, RP11-643A5.1, ZNF836, GPBP1L1, TRIB3, ITSN2, SMC4, MAP4K3, KIAA0319L, INHBE, ZNF701, IQCF4P, PABIR1, LEO1, NOX1, PSIP1, GPC3, C19orf12, ZMYM4,
HSPA8P13, OBI1, PIK3R4, KLHL5, VN1R4, ARHGAP11A, RUMY3, NPIPA2, RP13-228J13.5, RNF24, HNRNPFP1, DUXAP2, MUCL3, DEFT1P, NFE2L2, CHRNA9, MTDH, ASAP1, PSME4, ZMYM2, ENPP7P11, PPP3R1, CENPE, TAB2, RBPJP5,
AC244489.1, UBA2, TSPAN8, MBNL2, RP11-720N19.1, RB1, QSER1, ELOCP21, PRRC2C, RP11-134F2.8, RP4-576H24.2, BMS1P12, FBXO30, CKAP2, RANBP2, FAM217B, TSPAN1, OR4P1P, ZFP36L1, RAP1A, HMGB3P31, RP11-15J10.1, GOLGA4, CCNK, SLC22A15,
ROCK2, MAP7D3, RAD50, SASS6, STAG2, GU182355.5, RP11-543P15.1, ARCN1, RESP18, GLCE, SKA3, ARFGEF1, TOP2B, HIC2, HNRNPD, DPY19L3, ZBED3, SERTAD2, AC009963.3, ZNF280C, KIF20B, TBC1D3K, TFG, CBLN1, TOPBP1,
PUM2, CTD-2005D20.1, ARHGAP42P3, YBX1, KATNAL2, NETO1, NPIPP1, HTATSF1, HOXC11, OSBPL3, TJP1, KSR1, LRRC31, SSX8P, DPP8, DLG5, SCGB2B3P, ZNF664, TOP2A, IFNA21, WASHC5, ZNHIT6, SBNO1, ENPP7P3, ASNSP1,
RMC1, DIS3, RAB10, TRAV7, RP11-107C16.2, CCNP, MSL2, MAGEA2B, RP11-578C11.2, JMJD1C, ARRDC3, PLCB4, KIF18A, LRP12, POLE2, HEG1, RASGRP1, URB1, GFPT1, XPOT, ASPM, CENPF, CEP170, RP11-489M13.3, ZFP69,
ASXL2, CEP152, MEGF9, LYSMD3, CPAP, SPMIP4, UQCRFS1, LSM12P1, U2SURP, UBLCP1, MSH3, SAAL1, SLC49A4, CCDC18, TP53INP1, GK2, NAF1, PTHLH, JMY, OTUD4, EIF5A2, CEBPZ, THOC1, FN1, E2F6
